# progressive multifocal leukoencephalopathy

Organism: Homo sapiens
Source: Alliance of Genome Resources disease annotations
Evidence codes: IEP expression pattern

A viral infectious disease that involves reactivation of JC polyomavirus (Betapolyomavirus secuhominis) in immune-compromised individuals which causes the loss of white matter (which is made up of myelin, a substance the surrounds and protects nerve fibers) in multiple areas of the brain. The symptoms include hemiparesis, aphasia, dysarthria, hemianopia, cognitive impairment and coma.

Associated genes (1):
- NEFL (neurofilament light chain): marker, IEP PMID:33903203; IEP PMID:30761586

Identifier: DOID:643
Synonyms: JC polyomavirus encephalitis; JC polyomavirus encephalopathies; JC polyomavirus encephalopathy; PML; progressive multifocal leukoencephalopathies
Parent terms: is a demyelinating disease; is a viral encephalitis; is a Polyomavirus Infections; is a Leukoencephalopathies; is a Slow Virus Diseases
